Organism: Mus musculus
Source: MSigDB 2026.2.Mm, Mammalian Phenotype Ontology

Members (12):
Acp2, Ccnd2, Cxcl12, Cxcr4, En2, Gli2, Gpr37l1, Grid2, Inpp4a, Lmnb2, Marveld1, Rpl27a

Gene set: MP_THIN_EXTERNAL_GRANULE_CELL_LAYER
reduced thickness of the transient layer of the cerebellar cortex present during development which is composed of dividing and migrating granule cells
Exact source: MP:0000873
